Organism: Rattus norvegicus
Source: miEAA, MNDR mature

microRNAs (1):
rno-miR-494-5p

microRNA set: Acute spinal cord injury
